Set: MP_ABNORMAL_DORSAL_INTERNEURON_MORPHOLOGY
Species: Mus musculus
Database: MSigDB 2026.2.Mm, Mammalian Phenotype Ontology
Description: any structural anomaly spinal cord interneurons that arise from the dorsal pool of progenitor cells and are associated primarily with sensory processing
Exact source: MP:0021091

Members (5):
Ascl1, Lbx1, Tlx3, Neurog2, Gdf7
